Relations of Homo sapiens CXCR6 in curated interaction databases, through Pathway Commons

CXCR6 interacts with AKR7L (BioGRID) [PMID 33961781]; ANKRD18A (BioGRID) [PMID 28514442]; BAP1 (BioGRID) [PMID 35446349]; BRD7 (BioGRID) [PMID 30940648]; CC2D1B (BioGRID) [PMID 35831314]; CCNF (BioGRID) [PMID 36114006]; CERS6 (BioGRID) [PMID 33961781]; CFAP141 (BioGRID) [PMID 33961781]; COPA (BioGRID) [PMID 35831314]; COPB1 (BioGRID) [PMID 35831314]; COPE (BioGRID) [PMID 35831314]; COX5A (BioGRID) [PMID 26344197]; CXCL16 (HPRD) [PMID 11017100]; CYP4V2 (BioGRID) [PMID 28514442]; DDRGK1 (BioGRID) [PMID 32807901]; DDX18 (BioGRID) [PMID 26344197]; DHX15 (BioGRID) [PMID 26344197]; DIMT1 (BioGRID) [PMID 27684187]; DPF2 (BioGRID) [PMID 28533407]; EFTUD2 (BioGRID) [PMID 28515276]; EIF2S2 (BioGRID) [PMID 26344197]; EP300 (BioGRID) [PMID 33742100]; EZH2 (BioGRID) [PMID 36517590]; EZR (BioGRID) [PMID 35271311]; FADS3 (BioGRID) [PMID 28514442].
CXCR6 interacts with FBXW7 (BioGRID) [PMID 33658012]; GNL2 (BioGRID) [PMID 33961781]; GRB7 (BioGRID) [PMID 31980649]; GYPA (BioGRID) [PMID 28514442]; H2BC5 (BioGRID) [PMID 30021884]; HABP4 (BioGRID) [PMID 28695742]; HADHB (BioGRID) [PMID 30021884]; HAUS2 (BioGRID) [PMID 26496610]; HNRNPL (BioGRID) [PMID 28611215]; HSP90B1 (BioGRID) [PMID 35831314]; HYPK (BioGRID) [PMID 23272104]; IFI16 (BioGRID) [PMID 25693804]; KLK12 (BioGRID) [PMID 33961781]; KXD1 (BioGRID) [PMID 33961781]; LTN1 (BioGRID) [PMID 25578875, 25877867, 29540532]; MCM4 (BioGRID) [PMID 35831314]; MMGT1 (BioGRID) [PMID 26496610]; MTMR1 (BioGRID) [PMID 25659891]; NABP2 (BioGRID) [PMID 35831314]; NOP56 (BioGRID) [PMID 22939629, 26344197]; NTRK1 (BioGRID) [PMID 25921289]; OBSL1 (BioGRID) [PMID 31343991]; OPTN (BioGRID) [PMID 33545068]; ORMDL1 (BioGRID) [PMID 28514442]; PLEKHA4 (BioGRID) [PMID 31091453].
CXCR6 interacts with POLR1B (BioGRID) [PMID 35831314]; PPM1E (BioGRID) [PMID 35831314]; PRKN (BioGRID) [PMID 35509820]; PSENEN (BioGRID) [PMID 33961781]; RAF1 (BioGRID) [PMID 36244648]; RPL10 (BioGRID) [PMID 26496610]; RPL11 (BioGRID) [PMID 22939629, 35271311]; RPL19 (BioGRID) [PMID 35271311]; RPL5 (BioGRID) [PMID 35271311]; RPS16 (BioGRID) [PMID 35271311]; SEC61B (BioGRID) [PMID 25877867]; SERBP1 (BioGRID) [PMID 28695742]; SMAD4 (BioGRID) [PMID 31932471]; SMC1A (BioGRID) [PMID 35831314]; SPANXN2 (BioGRID) [PMID 33961781]; SPCS1 (BioGRID) [PMID 33961781]; STAU1 (BioGRID) [PMID 30948266]; STK11 (BioGRID) [PMID 28514442]; TCEAL7 (BioGRID) [PMID 33961781]; THOC5 (BioGRID) [PMID 26496610]; TRIM67 (BioGRID) [PMID 36215168]; UFL1 (BioGRID) [PMID 32807901]; VPS50 (BioGRID) [PMID 35831314]; WWP2 (BioGRID) [PMID 31048545]; XRCC3 (BioGRID) [PMID 26496610].
CXCR6 interacts with ZBTB38 (BioGRID) [PMID 26186194, 28514442]; ZNF490 (BioGRID) [PMID 28514442]; ZNF622 (BioGRID) [PMID 24778252]; ZNF786 (BioGRID) [PMID 28514442]; ZRANB1 (BioGRID) [PMID 33853758, 35944360].